Transcription factor: ZNF395 (zinc finger protein 395)
Species: Homo sapiens
Database: ChEA3 tissue library, pancreas
Content: genes co-expressed with the factor in samples of this tissue

Co-expressed genes (300):
DEPP1, HILPDA, ANKRD37, KCNK3, CABP7, GCK, AC000095.9, STBD1, SIL1, AC007326.9, CAMK2B, DGCR5, DACH2, NDRG1, AC000095.12, CADM1, PLOD2, ENO2, ADM, MCHR1, VEGFA, STX1A, ECEL1, CNGA3, DIP2C,
RPH3AL, WNT4, RP11-54C4.2, SLC6A6, GPR6, C2CD4B, SCN1B, CEBPD, PPP1R3C, MXRA7, TMEM37, RAB24, ARLN, RP11-529A4.12, GPSM1, SPTBN4, ANGPTL4, FAM222A, SOCS1, MAN1C1, FAM13A, AMPD2, KRTAP4-3, SLC39A14, FAM27B,
KISS1R, GADD45G, CIB1, PITPNC1, IER3, POMC, DUSP26, KCNK12, AC073264.6, UCHL1, NOL3, DNAJC12, SAMD11, TMEM59, LRFN2, RP11-354B3.1, POFUT4, ZSCAN18, CHST8, AC104451.2, VOPP1, ID4, RP11-1134I14.4, RASD1, ALDOC,
GADD45B, NLRP1, RUNDC3A, KCNK9, AOPEP, RP11-478C6.1, ABCA5, BSPRY, TREM1, TRIM9, SGIP1, RAB26, RP11-61L23.2, ADCYAP1, FAM174B, STX16-NPEPL1, C14orf132, WDR25, DISP3, CITED2, P4HTM, CFAP95, NEURL1, GCGR, ACTL6B,
MAP1LC3A, ZNF444P1, CD99, BNIP3, JUNB, CFC1, TIMP1, ARRDC3, LRRC10B, OLFM1, CR392000.1, BDKRB1, SYT5, NR0B1, ERO1A, DHRS7, AC007326.12, RRAGD, RP11-111F5.5, TERF2IP, CDKN1A, SYT7, SEC11C, PLA1A, STH,
PAX6, TMEM61, GRM4, CP, YPEL2, RP11-155G14.5, RNF128, CIB4, CXXC5, SLC2A13, PCSK1N, SERTAD4BP, PLPP5, MPP2, UBE2QL1, LMO1, CRELD1, APOBEC2, GRAMD4, TBCC, ARHGAP44, EGLN1, GLS2, ARFGAP3, AC010980.2,
LLPAC-136A2.1, CRMP1, KIRREL3, LDLRAD4, INS, FUNDC2, RORA, RP11-599B13.6, TMPRSS6, FGF17, RP11-12A20.7, VWA5A, KCNJ11, DDIT4, FFAR1, SSR4, RP11-65B7.2, PCBP3, INSM1, GOLGA7B, YWHAH, EPHA8, SLC25A27, HMGCL, RP11-752G15.4,
DNAJB9, GNAS, BSDC1, ICA1, TMEM163, P4HA2, ANKRD65, SNCB, CNRIP1, PPP1R1A, ESR1, HMGCLL1, PTPRN, MICU3, FAAH2, RUFY3, OR52Q1P, CAMKK1, HOOK1, CCDC28A, CRB3, GDAP1L1, BTG1, BCKDHA, PAPSS2,
AGPAT2, VN1R37P, TNFRSF11A, TOLLIP, PGBD5, SELENOK, CPNE9, FAM153A, CD5, HPN, INS-IGF2, ERN1, FGFR1, NPM2, MAST1, C2CD4A, SNRPN, RP11-831F12.4, PEMT, LRPAP1, NUDT9, SLC22A17, MNX1, PELI3, ATP6V1G1,
TMEM176A, GDAP1, RPL21P122, SMARCD3, RNF130, DIPK1B, MYDGF, SLC15A4, RIMKLA, ZFAND2B, PAK3, SMPDL3A, SLC25A4, KNDC1, AC007325.4, LIMCH1, RP11-208G20.2, FBXO21, PRUNE2, NDRG4, CNP, LHFPL4, SLCO5A1, DNAH5, RP1-229K20.5,
CD72, TMEM25, GEMIN8P3, SGSM1, MAPK8IP2, IL17RB, TSC22D1, CD63, COX7A1, TM2D3, GABARAPL1, NDUFB1P2, PCK1, RGS9, ENTREP1, SVIP, SLC17A6, RP11-227H4.1, RP1-202I21.3, TMEM59L, CLK1, SYT11, BTG3, KIRREL2, NFIL3,
GUSBP9, KIAA0408, DDIT3, SERGEF, FAM153CP, DNAJB2, BMP5, RHOBTB3, SPAG4, RP5-981L23.2, RP11-476I15.6, NEBL, MAP6, HDAC5, ENPP4, NCAPGP2, CTD-2619J13.1, KHDRBS3, RORC, RRAGA, SLC9D1, MCTP2, MTCL3, SIPA1L2, GNG4
